competitive fitness: decreased (part 4 of 27)
Saccharomyces cerevisiae S288C, Saccharomyces Genome Database phenotype annotations

The ability of a mutant strain to grow or survive under conditions of direct competition with wild type or other mutants.

Child terms with annotated genes: competitive fitness: decreased (ethanol) (1102); competitive fitness: decreased (nystatin) (126); competitive fitness: decreased (sodium chloride) (94); competitive fitness: decreased (galactose) (20); competitive fitness: decreased (glucitol) (15)

Genes whose perturbation gives this phenotype, continued:
- CFD1: reduction of function, competitive growth, minimal medium, Relative fitness score: 0.999 PMID:18622397
- CFT2 (cleavage polyadenylation factor subunit CFT2): null, heterozygous diploid, competitive growth, YPD, Relative fitness score: 0.962 PMID:15716499; overexpression, competitive growth, decreased abundance within the barFLEX overexpression collection arrayed after 20 generations of poo PMID:23050238
- CGI121 (Cgi121p): null, homozygous diploid, competitive growth, YPD, Relative fitness score: 0.862 PMID:15716499; null, competitive growth, minimal medium, Relative fitness score: 0.984 PMID:18622397; null, homozygous diploid, competitive growth, YPD PMID:23103169; 4 more
- CGR1 (Cgr1p): null, competitive growth, minimal medium, Relative fitness score: 0.945 PMID:18622397
- CHA1 (L-serine/L-threonine ammonia-lyase CHA1): null, competitive growth, minimal medium, Relative fitness score: 0.999 PMID:18622397; null, homozygous diploid, competitive growth, synthetic complete medium (SC) PMID:23103169; null, homozygous diploid, competitive growth, synthetic oak exudate medium (OAK) PMID:23103169
- CHD1: null, competitive growth, minimal medium, Relative fitness score: 0.985 PMID:18622397
- CHL1: null, homozygous diploid, competitive growth, YPD, Relative fitness score: 0.888 PMID:15716499; null, homozygous diploid, competitive growth, YPD (16 h) PMID:16738548; null, competitive growth, minimal medium, Relative fitness score: 0.957 PMID:18622397; 5 more
- CHL4: null, homozygous diploid, competitive growth, YPD, Relative fitness score: 0.972 PMID:15716499; null, competitive growth, minimal medium, Relative fitness score: 0.992 PMID:18622397; null, homozygous diploid, competitive growth, YPD PMID:23103169; 2 more
- CHM7: null, competitive growth, minimal medium, Relative fitness score: 0.999 PMID:18622397; null, homozygous diploid, competitive growth, synthetic oak exudate medium (OAK) PMID:23103169
- CHO2: null, competitive growth, minimal medium, Relative fitness score: 0.523 PMID:18622397; overexpression, competitive growth, decreased abundance within the barFLEX overexpression collection arrayed after 20 generations of poo PMID:23050238; null, homozygous diploid, competitive growth, glycerol medium (YPG) PMID:23103169; 3 more
- CHP1: null, competitive growth, minimal medium, Relative fitness score: 0.918 PMID:18622397; null, homozygous diploid, competitive growth, synthetic complete medium (SC) PMID:23103169; null, homozygous diploid, competitive growth, synthetic oak exudate medium (OAK) PMID:23103169
- CHS1: null, competitive growth, minimal medium, Relative fitness score: 0.933 PMID:18622397
- CHS3: null, homozygous diploid, competitive growth, YPD PMID:23103169; null, homozygous diploid, competitive growth, glycerol medium (YPG) PMID:23103169; null, homozygous diploid, competitive growth, synthetic oak exudate medium (OAK) PMID:23103169
- CHS5 (Chs5p): null, systematic mutation set, alkaline conditions (pH 8) PMID:12140549; null, competitive growth, minimal medium, Relative fitness score: 0.966 PMID:18622397; overexpression, competitive growth, decreased abundance within the barFLEX overexpression collection arrayed after 20 generations of poo PMID:23050238; 5 more
- CHS6: null, systematic mutation set, alkaline conditions (pH 8) PMID:12140549; null, competitive growth, minimal medium, Relative fitness score: 0.99 PMID:18622397; null, homozygous diploid, competitive growth, YPD PMID:23103169; 2 more
- CHS7: null, systematic mutation set, alkaline conditions (pH 8) PMID:12140549; null, homozygous diploid, competitive growth, YPD PMID:23103169; null, homozygous diploid, competitive growth, glycerol medium (YPG) PMID:23103169; 3 more
- CHZ1: null, homozygous diploid, competitive growth, glycerol medium (YPG) PMID:23103169; null, homozygous diploid, competitive growth, synthetic complete medium (SC) PMID:23103169
- CIK1: null, competitive growth, minimal medium, Relative fitness score: 0.868 PMID:18622397
- CIM1: null, classical genetics, non-fermentable carbon source | temperature (30°C), slight decrease in competitive fitness relative to wt on glycerol-containing media at 30°C, with a d PMID:37850632
- CIN1: null, homozygous diploid, competitive growth, YPD, Relative fitness score: 0.948 PMID:15716499
- CIN2: null, homozygous diploid, competitive growth, YPD, Relative fitness score: 0.951 PMID:15716499; null, competitive growth, minimal medium, Relative fitness score: 0.954 PMID:18622397; null, homozygous diploid, competitive growth, rich medium (YPD) w/6% ethanol (ETH) PMID:23103169
- CIN4: null, homozygous diploid, competitive growth, YPD, Relative fitness score: 0.946 PMID:15716499; null, homozygous diploid, competitive growth, YPD PMID:23103169; null, homozygous diploid, competitive growth, glycerol medium (YPG) PMID:23103169; 3 more
- CIN8: null, homozygous diploid, competitive growth, YPD, Relative fitness score: 0.893 PMID:15716499; null, homozygous diploid, competitive growth, YPD (16 h) PMID:16738548; null, competitive growth, minimal medium, Relative fitness score: 0.906 PMID:18622397; 5 more
- CIP1: null, homozygous diploid, competitive growth, rich medium (YPD) w/6% ethanol (ETH) PMID:23103169
- CIR2: null, competitive growth, minimal medium, Relative fitness score: 0.996 PMID:18622397
- CIS1 (Cis1p): null, competitive growth, minimal medium, Relative fitness score: 0.971 PMID:18622397
- CIT1: null, competitive growth, minimal medium, Relative fitness score: 0.989 PMID:18622397; null, homozygous diploid, competitive growth, glycerol medium (YPG) PMID:23103169; null, homozygous diploid, competitive growth, rich medium (YPD) w/6% ethanol (ETH) PMID:23103169
- CKA1: null, competitive growth, minimal medium, Relative fitness score: 0.96 PMID:18622397; null, homozygous diploid, competitive growth, YPD PMID:23103169; null, homozygous diploid, competitive growth, glycerol medium (YPG) PMID:23103169; 1 more
- CKA2: null, homozygous diploid, competitive growth, YPD, Relative fitness score: 0.961 PMID:15716499; null, competitive growth, minimal medium, Relative fitness score: 0.929 PMID:18622397; null, homozygous diploid, competitive growth, glycerol medium (YPG) PMID:23103169; 1 more
- CKB1: null, competitive growth, minimal medium, Relative fitness score: 0.735 PMID:18622397; null, homozygous diploid, competitive growth, YPD PMID:23103169; null, homozygous diploid, competitive growth, glycerol medium (YPG) PMID:23103169; 4 more
- CKB2: null, homozygous diploid, competitive growth, YPD, Relative fitness score: 0.965 PMID:15716499; null, homozygous diploid, competitive growth, YPD (16 h) PMID:16738548; null, competitive growth, minimal medium, Relative fitness score: 0.649 PMID:18622397; 6 more
- CKI1: null, competitive growth, minimal medium, Relative fitness score: 0.994 PMID:18622397; null, homozygous diploid, competitive growth, synthetic oak exudate medium (OAK) PMID:23103169
- CKS1: reduction of function, competitive growth, minimal medium, Relative fitness score: 0.984 PMID:18622397
- CLA4: null, competitive growth, minimal medium, Relative fitness score: 0.956 PMID:18622397; overexpression, competitive growth, decreased abundance within the barFLEX overexpression collection arrayed after 20 generations of poo PMID:23050238
- CLB1: null, competitive growth, minimal medium, Relative fitness score: 0.998 PMID:18622397
- CLB2: null, competitive growth, minimal medium, Relative fitness score: 0.961 PMID:18622397; null, homozygous diploid, competitive growth, rich medium (YPD) w/6% ethanol (ETH) PMID:23103169; null, homozygous diploid, competitive growth, synthetic oak exudate medium (OAK) PMID:23103169
- CLB3: null, competitive growth, minimal medium, Relative fitness score: 0.972 PMID:18622397; overexpression, competitive growth, decreased abundance within the barFLEX overexpression collection arrayed after 20 generations of poo PMID:23050238
- CLB5: null, systematic mutation set, synthetic medium (synthetic complete - trp medium) PMID:12140549; null, homozygous diploid, competitive growth, YPD, Relative fitness score: 0.944 PMID:15716499; null, homozygous diploid, competitive growth, YPD (16 h) PMID:16738548; 7 more
- CLB6 (B-type cyclin CLB6): overexpression, competitive growth, decreased abundance within the barFLEX overexpression collection arrayed after 20 generations of poo PMID:23050238
- CLC1: null, homozygous diploid, competitive growth, YPD, Relative fitness score: 0.848 PMID:15716499; null, homozygous diploid, competitive growth, YPD PMID:23103169; null, homozygous diploid, competitive growth, glycerol medium (YPG) PMID:23103169; 3 more
- CLD1: null, competitive growth, minimal medium, Relative fitness score: 0.951 PMID:18622397
- CLF1 (Clf1p): reduction of function, competitive growth, minimal medium, Relative fitness score: 0.995 PMID:18622397
- CLG1: null, competitive growth, minimal medium, Relative fitness score: 0.963 PMID:18622397; null, homozygous diploid, competitive growth, glycerol medium (YPG) PMID:23103169; null, homozygous diploid, competitive growth, rich medium (YPD) w/6% ethanol (ETH) PMID:23103169; 1 more
- CLN1: null, competitive growth, minimal medium, Relative fitness score: 0.996 PMID:18622397
- CLN2: null, competitive growth, minimal medium, Relative fitness score: 0.711 PMID:18622397; null, homozygous diploid, competitive growth, synthetic oak exudate medium (OAK) PMID:23103169
- CLN3: null, systematic mutation set, alkaline conditions (pH 8) PMID:12140549; null, competitive growth, minimal medium, Relative fitness score: 0.962 PMID:18622397; null, homozygous diploid, competitive growth, synthetic oak exudate medium (OAK) PMID:23103169
- CLP1 (cleavage polyadenylation factor subunit CLP1): overexpression, competitive growth, decreased abundance within the barFLEX overexpression collection arrayed after 20 generations of poo PMID:23050238
- CLU1: null, homozygous diploid, competitive growth, glycerol medium (YPG) PMID:23103169; null, homozygous diploid, competitive growth, synthetic complete medium (SC) PMID:23103169
- CMC1: null, homozygous diploid, competitive growth, glycerol medium (YPG) PMID:23103169; null, homozygous diploid, competitive growth, synthetic oak exudate medium (OAK) PMID:23103169; null, homozygous diploid, competitive growth, conditions that mimic Phase II of a batch fermentation (equi PMID:24040173
- CMD1: reduction of function, competitive growth, minimal medium, Relative fitness score: 0.972 PMID:18622397
- CMK2: null, competitive growth, minimal medium, Relative fitness score: 0.986 PMID:18622397; null, homozygous diploid, competitive growth, synthetic oak exudate medium (OAK) PMID:23103169
- CMP2: null, competitive growth, minimal medium, Relative fitness score: 0.979 PMID:18622397; overexpression, competitive growth, decreased abundance within the barFLEX overexpression collection arrayed after 20 generations of poo PMID:23050238
- CMR2: null, competitive growth, minimal medium, Relative fitness score: 0.985 PMID:18622397; null, homozygous diploid, competitive growth, synthetic oak exudate medium (OAK) PMID:23103169
- CMS1: null, competitive growth, minimal medium, Relative fitness score: 0.961 PMID:18622397
- CNA1: null, competitive growth, minimal medium, Relative fitness score: 0.994 PMID:18622397
- CNB1: null, systematic mutation set, alkaline conditions (pH 8) PMID:12140549; null, competitive growth, minimal medium, Relative fitness score: 0.996 PMID:18622397; null, homozygous diploid, competitive growth, YPD PMID:23103169; 2 more
- CNE1: null, homozygous diploid, competitive growth, YPD, Relative fitness score: 0.94 PMID:15716499; null, competitive growth, minimal medium, Relative fitness score: 0.993 PMID:18622397; null, homozygous diploid, competitive growth, YPD PMID:23103169; 1 more
- CNL1: null, competitive growth, minimal medium, Relative fitness score: 0.965 PMID:18622397; null, homozygous diploid, competitive growth, conditions that mimic Phase II of a batch fermentation (equi PMID:24040173
- CNM67: null, homozygous diploid, competitive growth, YPD, Relative fitness score: 0.851 PMID:15716499; null, homozygous diploid, competitive growth, YPD PMID:23103169; null, homozygous diploid, competitive growth, glycerol medium (YPG) PMID:23103169; 3 more
- CNN1: null, competitive growth, minimal medium, Relative fitness score: 0.99 PMID:18622397; null, homozygous diploid, competitive growth, rich medium (YPD) w/6% ethanol (ETH) PMID:23103169; null, homozygous diploid, competitive growth, synthetic oak exudate medium (OAK) PMID:23103169
- CNS1 (HSP70/90 family co-chaperone CNS1): reduction of function, competitive growth, minimal medium, Relative fitness score: 0.999 PMID:18622397
- COA1 (Coa1p): null, homozygous diploid, competitive growth, YPD, Relative fitness score: 0.973 PMID:15716499; null, homozygous diploid, competitive growth, glycerol medium (YPG) PMID:23103169; null, homozygous diploid, competitive growth, rich medium (YPD) w/6% ethanol (ETH) PMID:23103169; 1 more
- COA4: null, competitive growth, minimal medium, Relative fitness score: 0.97 PMID:18622397; null, homozygous diploid, competitive growth, glycerol medium (YPG) PMID:23103169; null, homozygous diploid, competitive growth, synthetic oak exudate medium (OAK) PMID:23103169
- COA6 (Coa6p): null, competitive growth, minimal medium, Relative fitness score: 0.994 PMID:18622397; null, homozygous diploid, competitive growth, glycerol medium (YPG) PMID:23103169
- COF1: reduction of function, competitive growth, minimal medium, Relative fitness score: 0.969 PMID:18622397
- COG1: null, homozygous diploid, competitive growth, YPD, Relative fitness score: 0.819 PMID:15716499
- COG3: null, heterozygous diploid, competitive growth, YPD, Relative fitness score: 0.928 PMID:15716499
- COG4: reduction of function, competitive growth, minimal medium, Relative fitness score: 0.995 PMID:18622397
- COG5: null, homozygous diploid, competitive growth, YPD, Relative fitness score: 0.933 PMID:15716499; null, homozygous diploid, competitive growth, YPD (16 h) PMID:16738548; null, competitive growth, minimal medium, Relative fitness score: 0.969 PMID:18622397; 5 more
- COG6 (Golgi transport complex subunit COG6): null, homozygous diploid, competitive growth, YPD (16 h) PMID:16738548; null, competitive growth, minimal medium, Relative fitness score: 0.856 PMID:18622397; null, homozygous diploid, competitive growth, YPD PMID:23103169; 3 more
- COG7 (Golgi transport complex subunit COG7): null, competitive growth, minimal medium, Relative fitness score: 0.952 PMID:18622397; null, homozygous diploid, competitive growth, rich medium (YPD) w/6% ethanol (ETH) PMID:23103169; null, homozygous diploid, competitive growth, synthetic complete medium (SC) PMID:23103169; 1 more
- COG8: null, competitive growth, minimal medium, Relative fitness score: 0.934 PMID:18622397; null, homozygous diploid, competitive growth, YPD PMID:23103169; null, homozygous diploid, competitive growth, rich medium (YPD) w/6% ethanol (ETH) PMID:23103169; 2 more
- COM2: null, homozygous diploid, competitive growth, synthetic oak exudate medium (OAK) PMID:23103169
- COQ10: null, competitive growth, minimal medium, Relative fitness score: 0.952 PMID:18622397; null, homozygous diploid, competitive growth, YPD PMID:23103169; null, homozygous diploid, competitive growth, glycerol medium (YPG) PMID:23103169; 2 more
- COQ11: null, competitive growth, minimal medium, Relative fitness score: 0.916 PMID:18622397; null, homozygous diploid, competitive growth, rich medium (YPD) w/6% ethanol (ETH) PMID:23103169
- COQ2 (4-hydroxybenzoate octaprenyltransferase): null, competitive growth, minimal medium, Relative fitness score: 0.933 PMID:18622397; null, homozygous diploid, competitive growth, YPD PMID:23103169; null, homozygous diploid, competitive growth, glycerol medium (YPG) PMID:23103169; 2 more
- COQ3: null, homozygous diploid, competitive growth, YPD, Relative fitness score: 0.915 PMID:15716499; null, homozygous diploid, competitive growth, YPD PMID:23103169; null, homozygous diploid, competitive growth, glycerol medium (YPG) PMID:23103169; 2 more
- COQ4: null, homozygous diploid, competitive growth, YPD, Relative fitness score: 0.939 PMID:15716499; null, homozygous diploid, competitive growth, YPD PMID:23103169; null, homozygous diploid, competitive growth, glycerol medium (YPG) PMID:23103169; 2 more
- COQ5: null, homozygous diploid, competitive growth, YPD, Relative fitness score: 0.926 PMID:15716499; null, homozygous diploid, competitive growth, YPD PMID:23103169; null, homozygous diploid, competitive growth, glycerol medium (YPG) PMID:23103169; 2 more
- COQ6: null, heterozygous diploid, competitive growth, YPD, Relative fitness score: 0.96 PMID:15716499; null, homozygous diploid, competitive growth, YPD, Relative fitness score: 0.934 PMID:15716499; null, homozygous diploid, competitive growth, YPD (16 h) PMID:16738548; 5 more
- COQ9: null, homozygous diploid, competitive growth, YPD, Relative fitness score: 0.925 PMID:15716499; null, homozygous diploid, competitive growth, YPD PMID:23103169; null, homozygous diploid, competitive growth, glycerol medium (YPG) PMID:23103169; 2 more
- COR1: null, homozygous diploid, competitive growth, YPD PMID:23103169; null, homozygous diploid, competitive growth, glycerol medium (YPG) PMID:23103169; null, homozygous diploid, competitive growth, rich medium (YPD) w/6% ethanol (ETH) PMID:23103169; 1 more
- COS1 (Cos1p): null, systematic mutation set, synthetic complete medium (SC) PMID:12140549; null, competitive growth, minimal medium, Relative fitness score: 0.99 PMID:18622397
- COS12: null, competitive growth, minimal medium, Relative fitness score: 0.997 PMID:18622397
- COS6: null, systematic mutation set, synthetic complete medium (SC) PMID:12140549
- COS8 (Cos8p): overexpression, competitive growth, decreased abundance within the barFLEX overexpression collection arrayed after 20 generations of poo PMID:23050238
- COT1: null, competitive growth, minimal medium, Relative fitness score: 0.958 PMID:18622397
- COX10: null, competitive growth, minimal medium, Relative fitness score: 0.957 PMID:18622397; overexpression, competitive growth, decreased abundance within the barFLEX overexpression collection arrayed after 20 generations of poo PMID:23050238; null, homozygous diploid, competitive growth, glycerol medium (YPG) PMID:23103169; 3 more
- COX11: overexpression, competitive growth, decreased abundance within the barFLEX overexpression collection arrayed after 20 generations of poo PMID:23050238; null, homozygous diploid, competitive growth, YPD PMID:23103169; null, homozygous diploid, competitive growth, glycerol medium (YPG) PMID:23103169; 2 more
- COX12: null, competitive growth, minimal medium, Relative fitness score: 0.954 PMID:18622397; null, homozygous diploid, competitive growth, YPD PMID:23103169; null, homozygous diploid, competitive growth, glycerol medium (YPG) PMID:23103169; 1 more
- COX14: null, homozygous diploid, competitive growth, YPD, Relative fitness score: 0.947 PMID:15716499; null, competitive growth, minimal medium, Relative fitness score: 0.942 PMID:18622397; null, homozygous diploid, competitive growth, YPD PMID:23103169; 3 more
- COX15: null, homozygous diploid, competitive growth, YPD, Relative fitness score: 0.929 PMID:15716499; null, homozygous diploid, competitive growth, YPD PMID:23103169; null, homozygous diploid, competitive growth, glycerol medium (YPG) PMID:23103169; 2 more
- COX16: null, homozygous diploid, competitive growth, YPD, Relative fitness score: 0.935 PMID:15716499; null, homozygous diploid, competitive growth, YPD PMID:23103169; null, homozygous diploid, competitive growth, glycerol medium (YPG) PMID:23103169; 3 more
- COX17 (copper metallochaperone COX17): null, homozygous diploid, competitive growth, YPD, Relative fitness score: 0.973 PMID:15716499; null, competitive growth, minimal medium, Relative fitness score: 0.933 PMID:18622397; null, homozygous diploid, competitive growth, glycerol medium (YPG) PMID:23103169; 2 more
- COX18: null, homozygous diploid, competitive growth, YPD, Relative fitness score: 0.9 PMID:15716499
- COX19: null, homozygous diploid, competitive growth, YPD, Relative fitness score: 0.939 PMID:15716499; null, homozygous diploid, competitive growth, YPD PMID:23103169; null, homozygous diploid, competitive growth, glycerol medium (YPG) PMID:23103169; 2 more
- COX20: null, homozygous diploid, competitive growth, YPD, Relative fitness score: 0.916 PMID:15716499; null, homozygous diploid, competitive growth, YPD PMID:23103169; null, homozygous diploid, competitive growth, glycerol medium (YPG) PMID:23103169; 2 more
- COX23 (Cox23p): null, competitive growth, minimal medium, Relative fitness score: 0.971 PMID:18622397; null, homozygous diploid, competitive growth, glycerol medium (YPG) PMID:23103169; null, homozygous diploid, competitive growth, rich medium (YPD) w/6% ethanol (ETH) PMID:23103169; 1 more
- COX5A: null, competitive growth, minimal medium, Relative fitness score: 0.992 PMID:18622397; null, homozygous diploid, competitive growth, glycerol medium (YPG) PMID:23103169
- COX6: null, homozygous diploid, competitive growth, YPD PMID:23103169; null, homozygous diploid, competitive growth, glycerol medium (YPG) PMID:23103169; null, homozygous diploid, competitive growth, rich medium (YPD) w/6% ethanol (ETH) PMID:23103169; 1 more
- COX7: null, competitive growth, minimal medium, Relative fitness score: 0.953 PMID:18622397
- COX8: null, competitive growth, minimal medium, Relative fitness score: 0.995 PMID:18622397; null, homozygous diploid, competitive growth, glycerol medium (YPG) PMID:23103169
- COX9: null, homozygous diploid, competitive growth, YPD, Relative fitness score: 0.935 PMID:15716499; overexpression, competitive growth, decreased abundance within the barFLEX overexpression collection arrayed after 20 generations of poo PMID:23050238; null, homozygous diploid, competitive growth, YPD PMID:23103169; 3 more
- COY1: overexpression, competitive growth, decreased abundance within the barFLEX overexpression collection arrayed after 20 generations of poo PMID:23050238
- CPA1: null, systematic mutation set, synthetic medium (minimal +his/leu/ura medium) PMID:12140549; null, homozygous diploid, competitive growth, synthetic complete medium (SC) PMID:23103169
- CPA2: null, systematic mutation set, synthetic medium (minimal +his/leu/ura medium) PMID:12140549; null, homozygous diploid, competitive growth, synthetic complete medium (SC) PMID:23103169
- CPP2: null, homozygous diploid, competitive growth, synthetic oak exudate medium (OAK) PMID:23103169
- CPR1: null, competitive growth, minimal medium, Relative fitness score: 0.992 PMID:18622397
- CPR3: null, homozygous diploid, competitive growth, rich medium (YPD) w/6% ethanol (ETH) PMID:23103169
- CPR5: null, competitive growth, minimal medium, Relative fitness score: 0.997 PMID:18622397
- CPR6: null, homozygous diploid, competitive growth, YPD (16 h) PMID:16738548; null, competitive growth, minimal medium, Relative fitness score: 0.958 PMID:18622397; null, homozygous diploid, competitive growth, rich medium (YPD) w/6% ethanol (ETH) PMID:23103169
- CPR7: null, homozygous diploid, competitive growth, YPD, Relative fitness score: 0.851 PMID:15716499; null, competitive growth, minimal medium, Relative fitness score: 0.731 PMID:18622397; null, homozygous diploid, competitive growth, YPD PMID:23103169; 2 more
- CPR8: null, competitive growth, minimal medium, Relative fitness score: 0.989 PMID:18622397
- CPS1: null, competitive growth, minimal medium, Relative fitness score: 0.928 PMID:18622397
- CQD1: null, competitive growth, minimal medium, Relative fitness score: 0.999 PMID:18622397; null, homozygous diploid, competitive growth, glycerol medium (YPG) PMID:23103169
- CQD2 (Cqd2p): overexpression, competitive growth, decreased abundance within the barFLEX overexpression collection arrayed after 20 generations of poo PMID:23050238; null, homozygous diploid, competitive growth, glycerol medium (YPG) PMID:23103169
- CRD1: null, homozygous diploid, competitive growth, YPD (16 h) PMID:16738548; null, competitive growth, minimal medium, Relative fitness score: 0.92 PMID:18622397; null, homozygous diploid, competitive growth, glycerol medium (YPG) PMID:23103169; 1 more
- CRN1: null, competitive growth, minimal medium, Relative fitness score: 0.958 PMID:18622397
- CRP1: null, competitive growth, minimal medium, Relative fitness score: 0.989 PMID:18622397
- CRR1: null, systematic mutation set, synthetic complete medium (SC) PMID:12140549
- CRS1: reduction of function, competitive growth, minimal medium, Relative fitness score: 0.997 PMID:18622397
- CRT10: null, homozygous diploid, competitive growth, YPD PMID:23103169
- CRZ1: null, competitive growth, minimal medium, Relative fitness score: 0.98 PMID:18622397
- CSA1: null, competitive growth, minimal medium, Relative fitness score: 0.98 PMID:18622397
- CSC1: null, competitive growth, minimal medium, Relative fitness score: 0.998 PMID:18622397; overexpression, competitive growth, decreased abundance within the barFLEX overexpression collection arrayed after 20 generations of poo PMID:23050238; null, homozygous diploid, competitive growth, conditions that mimic Phase II of a batch fermentation (equi PMID:24040173
- CSE1: reduction of function, competitive growth, minimal medium, Relative fitness score: 0.980 PMID:18622397; overexpression, competitive growth, decreased abundance within the barFLEX overexpression collection arrayed after 20 generations of poo PMID:23050238
- CSE2: null, competitive growth, minimal medium, Relative fitness score: 0.751 PMID:18622397
- CSF1: null, homozygous diploid, competitive growth, YPD, Relative fitness score: 0.96 PMID:15716499; null, homozygous diploid, competitive growth, YPD (16 h) PMID:16738548; null, competitive growth, minimal medium, Relative fitness score: 0.737 PMID:18622397; 5 more
- CSG2: null, competitive growth, minimal medium, Relative fitness score: 0.893 PMID:18622397; null, homozygous diploid, competitive growth, YPD PMID:23103169; null, homozygous diploid, competitive growth, rich medium (YPD) w/6% ethanol (ETH) PMID:23103169; 2 more
- CSI1: null, competitive growth, minimal medium, Relative fitness score: 0.982 PMID:18622397
- CSL4: reduction of function, competitive growth, minimal medium, Relative fitness score: 0.993 PMID:18622397
- CSM1: null, homozygous diploid, competitive growth, YPD, Relative fitness score: 0.958 PMID:15716499; null, competitive growth, minimal medium, Relative fitness score: 0.896 PMID:18622397; null, homozygous diploid, competitive growth, YPD PMID:23103169; 4 more
- CSM2: null, competitive growth, minimal medium, Relative fitness score: 0.97 PMID:18622397
- CSM3: null, competitive growth, minimal medium, Relative fitness score: 0.966 PMID:18622397; null, homozygous diploid, competitive growth, YPD PMID:23103169; null, homozygous diploid, competitive growth, rich medium (YPD) w/6% ethanol (ETH) PMID:23103169
- CSN9: null, competitive growth, minimal medium, Relative fitness score: 0.993 PMID:18622397
- CSR2: null, competitive growth, minimal medium, Relative fitness score: 0.935 PMID:18622397; overexpression, competitive growth, decreased abundance within the barFLEX overexpression collection arrayed after 20 generations of poo PMID:23050238
- CSS2: null, competitive growth, minimal medium, Relative fitness score: 0.996 PMID:18622397
- CSS3 (Css3p): null, systematic mutation set, alkaline conditions (pH 8) PMID:12140549; null, competitive growth, minimal medium, Relative fitness score: 0.995 PMID:18622397
- CST26: null, competitive growth, minimal medium, Relative fitness score: 0.939 PMID:18622397; null, homozygous diploid, competitive growth, synthetic complete medium (SC) PMID:23103169; null, homozygous diploid, competitive growth, synthetic oak exudate medium (OAK) PMID:23103169
- CST6: null, homozygous diploid, competitive growth, YPD, Relative fitness score: 0.919 PMID:15716499; null, homozygous diploid, competitive growth, YPD (16 h) PMID:16738548; null, competitive growth, minimal medium, Relative fitness score: 0.981 PMID:18622397; 4 more
- CST9: null, competitive growth, minimal medium, Relative fitness score: 0.977 PMID:18622397; null, homozygous diploid, competitive growth, glycerol medium (YPG) PMID:23103169
- CTA1: null, competitive growth, minimal medium, Relative fitness score: 0.998 PMID:18622397
- CTF13 (Ctf13p): reduction of function, competitive growth, minimal medium, Relative fitness score: 0.991 PMID:18622397
- CTF18: null, homozygous diploid, competitive growth, YPD, Relative fitness score: 0.883 PMID:15716499; null, competitive growth, minimal medium, Relative fitness score: 0.827 PMID:18622397; null, homozygous diploid, competitive growth, YPD PMID:23103169; 4 more
- CTF19 (Ctf19p): null, homozygous diploid, competitive growth, YPD, Relative fitness score: 0.931 PMID:15716499; null, homozygous diploid, competitive growth, YPD (16 h) PMID:16738548; null, competitive growth, minimal medium, Relative fitness score: 0.977 PMID:18622397; 5 more
- CTF3: null, competitive growth, minimal medium, Relative fitness score: 0.999 PMID:18622397; null, homozygous diploid, competitive growth, YPD PMID:23103169; null, homozygous diploid, competitive growth, rich medium (YPD) w/6% ethanol (ETH) PMID:23103169; 2 more
- CTF4 (chromatin-binding protein CTF4): null, homozygous diploid, competitive growth, YPD, Relative fitness score: 0.869 PMID:15716499; null, competitive growth, minimal medium, Relative fitness score: 0.755 PMID:18622397; null, homozygous diploid, competitive growth, YPD PMID:23103169; 4 more
- CTF8: null, homozygous diploid, competitive growth, YPD, Relative fitness score: 0.912 PMID:15716499; null, competitive growth, minimal medium, Relative fitness score: 0.868 PMID:18622397; null, homozygous diploid, competitive growth, YPD PMID:23103169; 4 more
- CTH1: overexpression, competitive growth, decreased abundance within the barFLEX overexpression collection arrayed after 20 generations of poo PMID:23050238
- CTI6: null, homozygous diploid, competitive growth, rich medium (YPD) w/6% ethanol (ETH) PMID:23103169; null, homozygous diploid, competitive growth, synthetic complete medium (SC) PMID:23103169; null, homozygous diploid, competitive growth, synthetic oak exudate medium (OAK) PMID:23103169; 1 more
